Set: Familial renal cell carcinoma
Species: Homo sapiens
Database: Enrichr library Rare Diseases GeneRIF Gene Lists
Set type: genes associated with a disease
Resource: https://www.ncbi.nlm.nih.gov/gene/about-generif

Genes (10):
- SLC49A4 (solute carrier family 49 member 4)
- SDHD (succinate dehydrogenase complex subunit D)
- SDHC (succinate dehydrogenase complex subunit C)
- PBRM1 (polybromo 1)
- BAP1 (BRCA1 associated deubiquitinase 1)
- CDKN2B (cyclin dependent kinase inhibitor 2B)
- FLCN (folliculin)
- FH (fumarate hydratase)
- SDHB (succinate dehydrogenase complex iron sulfur subunit B)
- RNF139 (ring finger protein 139)
